succinyl-diaminopimelate desuccinylase activity
Escherichia coli K-12, Gene Ontology annotations

Catalysis of the reaction: N-succinyl-LL-2,6-diaminopimelate + H2O = LL-2,6-diaminopimelate + succinate.

Identifier: GO:0009014
Parent terms: is a hydrolase activity, acting on carbon-nitrogen (but not peptide) bonds, in linear amides
Aspect: molecular function
Evidence codes: IBA biological aspect of ancestor; IDA direct assay; IEA electronic annotation; IMP mutant phenotype

Genes annotated directly (1):
- dapE (succinyl-diaminopimelate desuccinylase): enables, IMP PMID:1644752; IDA PMID:3276674; IEA; IBA
